negative regulation of antigen processing and presentation of endogenous peptide antigen via MHC class I (GO:1904283)
Mus musculus, miEAA, GO Annotations indirect mature

microRNAs (1):
mmu-miR-122-5p
